# Cxxc5

Organism: Mus musculus
Source: miEAA, miRTarBase mature

microRNAs (5):
- mmu-miR-9-5p
- mmu-miR-344e-3p
- mmu-miR-3065-5p
- mmu-miR-410-3p
- mmu-miR-344d-3p
